Factor: JMJD6 (jumonji domain containing 6, arginine demethylase and lysine hydroxylase)
Organism: Homo sapiens
Source: ChIP-Atlas target genes
Method: ChIP-seq peaks within 1 kb of the transcription start site, averaged over public experiments; at most 1,000 genes are listed

Genes ranked by mean peak score (1000):
MTRNR2L2, MTRNR2L8, ACBD4, PSMD3, COX14, RAB4B, AHCY, B2M, TPP1, LOC100421372, HSPA14, CDNF, MXI1, RBM17, ZNF672, TOP2B, HAUS5, RFX5, NASP, BTN3A1, YWHAQ, POLDIP3, ARAP1, BTN3A2, MTERF1,
VCP, TTC9C, HNRNPUL2, APOC1, PRDM10, SIRT4, USP36, DHX8, BTN2A1, ANKRD36B, CLPB, TNFAIP8, CAMTA1, TMEM170A, PPP2R3B, STK17A, EPS15, SNRPE, DDX18, KDM3B, ATP5MC2, CCDC144A, UCKL1, GTF2IRD2B, BTN2A2,
COMTD1, PSMB8, MAPK1IP1L, IPO13, USP48, PFDN4, GTF2IRD2, FAM133B, AP5S1, TAP1, PSMB9, NDUFA6, HLA-F, GLYCTK, QRICH1, RFX7, PARP2, EPC1, SFSWAP, GTF2I, FANCC, FEM1A, HDAC4, HLA-DMB, TM9SF4,
BICD2, NCOA5, EFTUD2, DNAAF19, MAPKAPK3, PPRC1, AHCYL1, RBBP5, SRSF6, HLA-DRA, HLA-A, THBS3, UNK, LINGO1, CCDC107, GBA1, MXD1, LUC7L, CENPBD1P, IBA57, HLA-DMA, MR1, XRN2, RBM3, RAB11B,
MTHFD2, ZNF219, PCIF1, TTI2, ZC3H6, FIS1, SARAF, CHD1L, GPN3, FAM216A, SOX12, MIB2, EIF1, UFSP2, STAM2, WDR74, FBXO34, BANP, TINF2, MIS12, DERL2, GPSM3, PPP2R5D, TCF3, TRMO,
SULT2B1, MAP2, LUC7L2, HLA-C, DCTN1, COQ7, COXFA4, TSNAX, TRIM26, WBP2, H3-3B, GORASP2, NELFA, ANKRD36, SECISBP2, DUS3L, NARF, SLC25A6, MYBPC2, STAG1, IFRD2, HIRIP3, USP16, CCT2, RAPGEF1,
SMARCB1, SRSF4, MDM4, WAC, ITPRIP, DDX59, HNRNPH1, SDR39U1, ATL1, RPL19, DHPS, GATAD1, SOCS2, HLA-E, XPOT, GSK3B, IFRD1, RGPD2, RGPD1, NOL7, MRPS5, TMEM91, B9D2, PUM2, UBQLN4,
LAMTOR2, PDAP1, NDC80, METTL4, BUD31, FBXO33, MTX1, MAF1, EPHB3, ZNF335, ZNF248, VTI1B, B9D1, CNIH1, CKS2, TPGS1, RBL1, HMGN2, MAP4K5, NUDCD1, TBX6, PTRHD1, CENPO, BRAT1, DAZAP2,
RITA1, DDX54, POMT2, NUP205, NUDT15, GSTZ1, PCNX4, PNRC2, FMC1-LUC7L2, NRL, DCAF11, PSMD6, WDR81, TIMM13, RABGGTA, PAFAH2, ZNF337, FCSK, SGF29, BLCAP, BCL7B, IFNAR2, CAPN10, SRSF5, KLF11,
FZD2, MPHOSPH6, ING3, SPATA2, C12orf57, REXO1, POLE4, EIF4ENIF1, VPS36, TRAPPC6A, SRP9, BLOC1S3, TUBB4B, LTBP4, SRCIN1, PUF60, IMMT, TRAPPC3, RIC8B, POLR3F, DZANK1, MIF, LSM11, PPA2, TLCD1,
PCBP1, ASB6, PREPL, CAMKMT, YWHAG, UBE2I, SKP1, MED23, TAP2, SSBP1, KAT7, POLR3D, PRAME, NFE2L2, ZNF414, RBM23, NBN, WDR43, TBC1D16, PRKRA, PJVK, CDK11B, UBAP2, FMC1, FARSB,
DERL1, CFAP410, ARMC5, ARHGDIA, WDR4, RNH1, ZNF687, TM9SF1, USP22, AMZ2, TENT4B, VARS1, DDX23, ACTR3B, CTDP1, NCOA7, PMS2, AIMP2, PIK3C2B, HNRNPDL, ENOPH1, FUS, DPH6, HEMK2, SRCAP,
LOC730183, RNF187, METTL1, IPO7, EEF1AKMT3, RUVBL1, RPS6KA5, DGLUCY, ZNF558, DIMT1, LRRC37A3, RTTN, PDIA4, SUB1, ING5, STYXL1, CCNI, PIP4K2B, NOL8, CENPP, RPL35A, RAD51AP1, DRC9, FERRY3, ATXN2L,
MAP4, RBBP6, HNRNPUL1, PRCC, ADSS2, HLA-B, SCAND1, ABCA3, PSMG2, CEP76, C1orf53, TIGD5, PES1, ELOB, EEF1D, SYPL1, SEC61B, ALG2, NANP, DYNC2I2, CHURC1-FNTB, CHURC1, PABPC1, PCF11, PDIA6,
FOS, CSDE1, METTL23, JMJD6, HSPA9, FAM227A, CBY1, AFG3L2, GSTA4, STAM, SLC9B2, RPGR, METTL5, ZNF24, TSEN54, COIL, MLF2, PDE7A, ZNF627, PRRC2C, CACYBP, TTC8, KEAP1, ALG13, PGP,
SEC23B, SNX18, RAP2A, SRGAP1, REPIN1, UPF2, NFX1, MRPS30, CAAP1, HLCS, TBC1D32, LANCL2, STK25, DNAAF2, KAT5, LMBR1, ARRDC2, AP1AR, MPDU1, LOC100996842, RIOK2, TARDBP, SCAF8, PON2, DYNC1LI1,
BRMS1L, ARL1, ERCC6L2, ING1, CA11, COQ10B, ZCCHC18, TSLIG2, ASNSD1, ASDURF, ZNF250, TAF1B, CEP135, M6PR, KLRG1, CRCP, COQ2, PDXP, ZNF425, ZNF398, THUMPD1, LSG1, APTX, ATL2, THAP7,
BOD1, THTPA, DIP2A, PCBP2, ZYX, EIF2S2, BTN3A3, ATG10, ZCCHC3, RHBDD3, EWSR1, KLF7, HSP90AA1, NOP58, CCDC124, MCM7, C9orf40, AP4M1, RHEB, RAD23B, OMA1, KHDRBS1, DAB1, PNMA6E, NUDCD3,
ITFG2, FPGS, ZNF644, ATG101, GOSR2, ATP6V0E2, TPR, ODR4, EIF5, DSE, PAK1IP1, C6orf52, ZNF195, EZH2, RPS14, RHOF, SLC20A1, NTAQ1, CCDC117, TSSC4, PPP2CA, SUGT1, PRKAA1, MAFF, RPP14,
HTD2, PTGES2, AFF1, SRD5A1, C19orf48P, GNB2, SDCBP2, PUS7, SLC7A1, PEF1, CDC25B, ZNF140, RFX1, CCDC40, PPP1R13L, POLR1G, PDE12, DYNC1LI2, METTL26, UBE2Q1, TMEM185B, SF3A2, PLEKHJ1, CASKIN2, RRP1B,
HSF2BP, ACTR10, RPS29, CNDP2, BRWD1, IFT70B, CCDC146, PRORP, PPP2R3C, DDX17, PIGW, MYO19, SLC35H1, USP42, TSPYL4, SRSF7, XXYLT1, UBE2V2, KNTC1, ROM1, EML3, MKLN1, SNRPD3, GUCD1, WRAP53,
TRA2A, TP53, SLC25A32, DCAF13, MGRN1, KMT2E, WDR18, FXN, DDX42, CCDC47, PMF1-BGLAP, PMF1, TIMM8A, PSPH, LSM5, CCT6A, AVL9, SUDS3, COPS3, WDR37, UFC1, SMIM13, ZNF473, VRK3, HSCB,
CHEK2, ARHGAP22, AEN, SRP54, DHX15, IGBP1, PHF10, AP1G1, RANGAP1, TMEM18, SMAD5, MYC, UFD1, SLC25A51, INKA2, HNRNPD, DDX20, CDC45, CHCHD3, MORF4L1, RBM33, ISY1-RAB43, ISY1, NAE1, CSE1L,
CCT8, ASPSCR1, DMTF1, CNTRL, C5, SIK2, NOP16, KCNAB2, HIGD2A, MAT2A, GABPB2, DNAJC11, DNAJA1, HDAC6, SOCS3, ZNF487, TMED10, GGA1, SP2, NXT1, MRPS11, MRPL46, TCEA2, RLIM, TOR2A,
DNPH1, TRIM27, PAXBP1, ABCF1, RPL21, MAK16, HPS5, GTF2H1, SLBP, POLR2J3, SP4, RPN2, MROH8, GDI2, CELSR3, DENND6A, CDC37, AHCTF1, SRSF1, OSBPL1A, SPATA20, NUCLEOLIN, RIPK1, PGRMC2, SLC35E2B,
POU2F1, FER, BEX3, ST3GAL1, MSH6, STAU1, CARNMT1, ZNF300, SLC25A25, NAIF1, NFYC, ZC3H11A, SLC39A6, MVK, THAP9, SRRM1, SEC31A, PHRF1, SRSF10, SMC1A, RIBC1, DENND2A, ZFAND5, KDM4C, UQCC2,
ZNF367, CHCHD10, TSPAN4, POLR2L, UBQLN1, TFPT, PRPF31, TAF9, RAD17, AK6, RAD52, NAMPT, ISCA1, CBLL1, C19orf12, SLC39A7, RXRB, MRPS18B, VPS26C, PAIP2, NTMT1, CWC25, PNO1, XPNPEP3, TIGD6,
ST13, HMGXB3, ARIH1, CSNK2A1, PEX7, MRPS7, GGA3, RCL1, AGBL3, GPRC5B, CAPZA2, NELFCD, TRPC1, NAPEPLD, MEF2D, HLA-DRB1, STMP1, MED31, C17orf100, PRPF6, PPIA, PPP5D1P, CALM3, TRPC4AP, TRIM24,
ACTB, TMEM259, CLK1, WARS2, ACYP2, PIMREG, VPS26B, UBB, NCAPD3, ZKSCAN2, PDS5B, N4BP2, SMARCC1, OSGEP, APEX1, ZFAND2A, PCGF3, OGDH, YJU2, BCLAF1, RPP40, GTF2A1, TMBIM6, RHOB, PCGF1,
LDHB, XRCC6, DESI1, ZNF92, TOR1AIP1, UBFD1, SIAH1, L3HYPDH, JKAMP, EARS2, SLC12A9, ZNF713, SCYL3, PTDSS1, MTERF3, SEPTIN9, BRAF, SLC16A1, CUL5, BRD2, BCL2L1, POLR2H, LCORL, DIP2B, CENPH,
TIMM9, NOP14, KIAA0586, GRK4, CHKB, FBXL19, POMZP3, HEATR3, CIC, SPATA17, PISD, GPATCH2, POLD2, H2AZ2, CNBP, ZNF768, TTC33, MED16, TUBA1B, EIF2S1, CCNL1, ATP6V1D, HMBS, ZBTB35, TUBA1A,
PGAP2, C1QBP, PCBD2, SETD1A, DPYSL3, CTCF, COL1A1, CHMP7, RAE1, CPEB4, PRMT3, PRMT2, ELOC, CNNM2, TOE1, MUTYH, SPATS2, TRIP11, RFX3, NSFL1C, MDM2, DCTN6, HEXIM2, ARHGAP35, ZC3HAV1L,
ABR, RPL7A, PCNA, MED22, CLTC, ZBED4, ESRRA, WDR13, ZNF593, TAF15, ICE1, GOLPH3, DUSP1, C1orf232, IWS1, TP53BP2, DNAJB6, PSTK, AHI1, MRPL42, FAM174C, ZNF165, RPL10A, TXNDC15, DYNLT1,
ANKRD10, PEMT, MED4, GPBP1L1, YLPM1, TOMM5, DHRS12, SNAI2, SLC25A28, TOMM6, SCML1, STT3B, NFATC2, CFAP298-TCP10L, CFAP298, CACTIN, H4C15, H4C14, ATP13A1, SEH1L, S100A13, CHTOP, TTLL12, ST7, VPS45,
EIF4B, SUCO, NUP153, DEK, TTLL4, RTL6, NT5C3A, GLRX5, DTD2, XBP1, PTBP1, PIGO, PSIP1, HOXA3, HIBADH, GFM1, ZNF7, C14orf119, ACIN1, ZFP1, UBE2L3, TOX4, RAB2B, TMEM231, RNF7,
RABL3, PLK4, GTF2E1, CD63, WDR89, PPARD, MGAT5B, METAP1, C15orf61, ZCCHC7, TARBP2, SIVA1, PAPOLA, H4C11, GPCPD1, TARS1, SNX5, RPL13, RNF44, NUTM2E, MGME1, SOX6, EFR3A, CACNB3, C11orf58,
CDIPT, ARF6, SNW1, HIKESHI, C1orf159, ZNF484, MIA2, DDX50, BMP2K, PSMD1, ZNF25, ZBTB4, SMG9, RBIS, POLR2A, JAK2, IFT38, SARS2, NVL, MSL2, MRPS12, THAP1, TCTN3, TOMM22, TIMM21,
TENT4A, ROBO3, PSENEN, FBXO15, PPP6R2, LDHA, ZSCAN5A, TOMM20, MAP3K2, CD44, APPBP2, YARS2, TRMT10A, MTTP, PPIL3, NIF3L1, RRN3, MORF4L2, TMEM71, PHF20L1, NUBP1, B4GALT5, RNF20, JUND, GABPB1,
SNRPD1, SLC22A4, C5orf24, ATXN7, RHOU, RPS27, CSNK1D, YEATS4, SOD1, TRMT5, SLC38A6, SAV1, CTPS1, VPS16, PCED1A, CHMP3, AP2S1, TTC3, PTAR1, PPP1R15B, PIGP, CMPK1, ZBTB34, GATAD2A, RFC2,
LUC7L3, RBMX, RANBP6, CAPRIN1, TOB2, ATMIN, SNRPG, NDUFB2, HM13, CHD1, SPTLC1, HNRNPAB, EID2B, PPM1D, MYL5, ATP5ME, RAVER1, PMEL, FNDC3B, CREBRF, CDK2, CCDC59, BAG6, UBC, KPNA2
